Retinopathy of prematurity
Homo sapiens, Human Phenotype Ontology gene annotations

An avascular or abnormally vascularized retina that occurs in premature infants and can lead to blindness.

Identifier: HP:0500049
Parent terms: is a Retinopathy

Genes with this phenotype in their diseases (5):
- DBR1 (debranching RNA lariats 1): xerosis and growth failure with immune and pulmonary dysfunction syndrome (OMIM:620510, 2/4)
- FZD4 (frizzled class receptor 4): Retinopathy of prematurity (ORPHA:90050, very frequent)
- LRP5 (LDL receptor related protein 5): Retinopathy of prematurity (ORPHA:90050, very frequent)
- NDP (norrin cystine knot growth factor NDP): Retinopathy of prematurity (ORPHA:90050, very frequent)
- THSD1 (thrombospondin type 1 domain containing 1): lymphatic malformation 13 (OMIM:620244, 1/1)
